# long toe

Organism: Homo sapiens
Source: Harmonizome dataset HPO Gene-Disease Associations
Set type: phenotype
Association: gene-phenotype associations by mapping disease genes to disease phenotypes
Measurement: association by data aggregation

Digits that appear disproportionately long compared to the foot. (Human Phenotype Ontology, HP_0010511)

Genes (14):
- B4GALT7 (beta-1,4-galactosyltransferase 7)
- CPT2 (carnitine palmitoyltransferase 2)
- FAM20C (FAM20C golgi associated secretory pathway kinase)
- FLNA (filamin A)
- GNE (glucosamine (UDP-N-acetyl)-2-epimerase/N-acetylmannosamine kinase)
- IRX5 (iroquois homeobox 5)
- NPR2 (natriuretic peptide receptor 2)
- PRKAR1A (protein kinase cAMP-dependent type I regulatory subunit alpha)
- SCARF2 (scavenger receptor class F member 2)
- SMS (spermine synthase)
- TBX2 (T-box transcription factor 2)
- TBX4 (T-box transcription factor 4)
- UBE3B (ubiquitin protein ligase E3B)
- VPS13B (vacuolar protein sorting 13 homolog B)

Link: http://compbio.charite.de/hpoweb/showterm?id=HP:0010511
